microRNA set: GGAAGAA
Species: Gallus gallus
Database: miEAA, miRBase Seed family mature

microRNAs (1):
gga-miR-12243-3p
